Organism: Homo sapiens
Source: Harmonizome dataset GAD Gene-Disease Associations
Set type: disease
Association: gene-disease associations curated from genetic association studies
Measurement: genetic association by data aggregation from genome-wide association and other genetic association studies

Genes (10):
AGER, C4A, C4B, CFB, HLA-A, HLA-B, HLA-DQA1, HLA-DRB1, HSPA2, TNF

Gene set: natural antibodies
disease cluster belonging to disease group immune (Genetic Association Database)
